# acyltransferase activity, acyl groups converted into alkyl on transfer

Organism: Escherichia coli K-12
Source: Gene Ontology annotations
Aspect: molecular function
Evidence codes: IEA electronic annotation

Catalysis of the transfer of an acyl group from one compound (donor) to another (acceptor), with the acyl group being converted into alkyl on transfer.

Genes annotated directly (3):
- leuA (2-isopropylmalate synthase): enables, IEA
- gltA (citrate synthase): enables, IEA
- prpC (2-methylcitrate synthase): enables, IEA

Further genes annotated to more specific terms (3):
aceB mhpE glcB

Identifier: GO:0046912
Synonyms: acyltransferase, acyl groups converted into alkyl on transfer; transferase activity, transferring acyl groups, acyl groups converted into alkyl on transfer
Parent terms: is a acyltransferase activity
Child terms with annotated genes: 2-isopropylmalate synthase activity (2); malate synthase activity (2); citrate synthase activity (2); 2-methylcitrate synthase activity (1)
